Organism: Gallus gallus
Source: Gene Ontology annotations
Aspect: biological process
Evidence codes: IEA electronic annotation

Genes annotated directly: involved in, IEA (8):
GRM2, GRM4, GRM8, GRM1, GRM3, GRM7, GRIK3, GRM5

GO term: adenylate cyclase-inhibiting G protein-coupled glutamate receptor signaling pathway
An adenylate cyclase-inhibiting G protein-coupled receptor signaling pathway initiated by glutamate binding to its receptor, and ending with the regulation of a downstream cellular process.
Identifier: GO:0007196
Synonyms: adenylate cyclase-inhibiting G-protein coupled glutamate receptor signaling pathway; inhibition of adenylate cyclase activity by metabotropic glutamate receptor signaling pathway; inhibition of adenylate cyclase activity by metabotropic glutamate receptor signalling pathway; metabotropic glutamate receptor, adenylate cyclase inhibiting pathway; metabotropic glutamate receptor, adenylyl cyclase inhibiting pathway
Parent terms: is a adenylate cyclase-inhibiting G protein-coupled receptor signaling pathway; is a G protein-coupled glutamate receptor signaling pathway
